Gene list: pioglitazone
Species: Homo sapiens
Database: Harmonizome dataset CTD Gene-Chemical Interactions
Description: A member of the class of thiazolidenediones that is 1,3-thiazolidine-2,4-dione substituted by a benzyl group at position 5 which in turn is substituted by a 2-(5-ethylpyridin-2-yl)ethoxy group at position 4 of the phenyl ring. It exhibits hypoglycemic activity. (Chemical Entities of Biological Interest Ontology, CHEBI_8228)
Link: http://ctdbase.org/detail.go?type=chem&acc=C060836
Set type: chemical
Association: gene-chemical associations by manual literature curation
Measurement: association by literature curation

Genes (78):
CDK2 CXCL12 SLC22A2 APOC1 SLCO2B1 IL1B ICAM1 DIO2 GPT CAT SLCO1B3 IFNG MAPK1 GOT1 ABCA1 SLCO1B1 CCND3 NPHS1 BSG VCAM1 GSTA2 CCNB1 APP NR1H3 MAPK3
ACTA2 HPGD CCL5 ACE CYP2B6 CYP17A1 CCL11 TGFB1 CASP3 BACE1 PPARD IL5 CAV1 AGTR2 PPARA CDKN1B NFKBIB SPP1 RETSAT ANGPT2 IL4 HSD3B2 CYP2C8 APOC2 ITLN1
RXRA ABCB11 RB1 MMP9 RELA PTGS2 MMP13 VEGFA IL13 THBS1 ADIPOQ CCNE1 PPARG CYP3A4 CCND1 LDLR SOD1 CCNA2 DIO3 TNF ICAM3 APOC3 APOB CDKN1A LEP
GSTP1 NOS2 PCSK9
